# Truncus Arteriosus, Persistent

Organism: Homo sapiens
Source: DisGeNET, all sources
Class: Congenital Abnormality

Score 0.3 or more (3):
NKX2-6 PLXND1 SEMA3C

Score 0.1 to 0.3 (20):
- TBX1 (T-box transcription factor 1)
- GATA6 (GATA binding protein 6)
- ARVCF (ARVCF delta catenin family member)
- BCR (BCR activator of RhoGEF and GTPase)
- COMT (catechol-O-methyltransferase)
- CRKL (CRK like proto-oncogene, adaptor protein)
- NKX2-5 (NK2 homeobox 5)
- GJA5 (gap junction protein alpha 5)
- GJA8 (gap junction protein alpha 8)
- GP1BB (glycoprotein Ib platelet subunit beta)
- MAPK1 (mitogen-activated protein kinase 1)
- RREB1 (ras responsive element binding protein 1)
- HIRA (histone cell cycle regulator)
- UFD1 (ubiquitin recognition factor in ER associated degradation 1)
- SEC24C (SEC24 homolog C, COPII component)
- PUF60 (poly(U) binding splicing factor 60)
- DLL4 (delta like canonical Notch ligand 4)
- TMEM260 (transmembrane protein 260)
- JMJD1C (jumonji domain containing 1C)
- NEK8 (NIMA related kinase 8)

Score below 0.1, mostly text-mined (53):
- FGFR3 (fibroblast growth factor receptor 3)
- APOE (apolipoprotein E)
- GATA4 (GATA binding protein 4)
- TP53 (tumor protein p53)
- A1BG (alpha-1-B glycoprotein)
- PRDM1 (PR/SET domain 1)
- CDKN2A (cyclin dependent kinase inhibitor 2A)
- CRP (C-reactive protein)
- CTNNB1 (catenin beta 1)
- CTSE (cathepsin E)
- ERBB3 (erb-b2 receptor tyrosine kinase 3)
- EREG (epiregulin)
- F11 (coagulation factor XI)
- FOXO1 (forkhead box O1)
- GATA2 (GATA binding protein 2)
- GDF1 (growth differentiation factor 1)
- GCLC (glutamate-cysteine ligase catalytic subunit)
- IL1B (interleukin 1 beta)
- ISL1 (ISL LIM homeobox 1)
- MEF2C (myocyte enhancer factor 2C)
- MET (MET proto-oncogene, receptor tyrosine kinase)
- MT-CO2 (mitochondrially encoded cytochrome c oxidase II)
- NHS (NHS actin remodeling regulator)
- NME1 (NME/NM23 nucleoside diphosphate kinase 1)
- NT5E (5'-nucleotidase ecto)
- PAX3 (paired box 3)
- PAX5 (paired box 5)
- PAX6 (paired box 6)
- PRKD1 (protein kinase D1)
- PTEN (phosphatase and tensin homolog)
- PTH (parathyroid hormone)
- PTGS2 (prostaglandin-endoperoxide synthase 2)
- RET (ret proto-oncogene)
- TBX2 (T-box transcription factor 2)
- TBX3 (T-box transcription factor 3)
- TGFA (transforming growth factor alpha)
- TNF (tumor necrosis factor)
- TSC1 (TSC complex subunit 1)
- UGCG (UDP-glucose ceramide glucosyltransferase)
- VEGFA (vascular endothelial growth factor A)
- ZMYM2 (zinc finger MYM-type containing 2)
- NRP1 (neuropilin 1)
- RBX1 (ring-box 1)
- STUB1 (STIP1 homology and U-box containing protein 1)
- TMEFF2 (transmembrane protein with EGF like and two follistatin like domains 2)
- NOC2L (NOC2 like nucleolar associated transcriptional repressor)
- KRT20 (keratin 20)
- ZIC4 (Zic family zinc finger 4)
- NRG4 (neuregulin 4)
- PTCRA (pre T cell antigen receptor alpha)
- LIAT1 (ligand of ATE1)
- MBOAT4 (membrane bound ghrelin O-acyltransferase MBOAT4)
- MTCO2P12 (MT-CO2 pseudogene 12)

UMLS: C0041207
